# POLE4

Organism: Homo sapiens
Source: miEAA, NPInter mature

microRNAs (20):
hsa-miR-130a-3p, hsa-miR-130b-3p, hsa-miR-19b-1-5p, hsa-miR-301a-3p, hsa-miR-301b-3p, hsa-miR-302a-3p, hsa-miR-302b-3p, hsa-miR-302d-3p, hsa-miR-302e, hsa-miR-3666, hsa-miR-372-3p, hsa-miR-373-3p, hsa-miR-4295, hsa-miR-454-3p, hsa-miR-520a-5p, hsa-miR-520b-3p, hsa-miR-520c-3p, hsa-miR-520d-5p, hsa-miR-520e-3p, hsa-miR-7-2-3p
